Organism: Homo sapiens
Source: Harmonizome dataset NURSA Protein Complexes
Set type: protein complex
Association: protein-protein complex associations by identification of protein in complex recovered using IP-MS
Measurement: protein complex by immuno-precipitation followed by mass spectrometry

Genes (64):
ACTG1, ACTG2, ANKRD20A3P, DCD, DDX17, DSP, EBNA1BP2, EXOSC10, EXOSC2, EXOSC6, FLNA, HK1, HNRNPU, HSPA1B, HSPA2, HSPA5, HSPA6, HSPA8, HSPB1, JAKMIP2, JPT2, LMNA, MTREX, MYH14, MYH9,
NAT10, NOLC1, NOP2, NPM1, NUCLEOLIN, NUMA1, PCMT1, POLDIP3, POLR1C, POLR2E, PRPF19, RB1, RFC2, RFC5, RPL7, RPL7A, RPL8, RPLP0, RPS3, RPS4X, RPS8, SMARCC2, TAGLN2, TBC1D4, TCOF1,
TFG, TG, TOP1, TOP2A, TOP2B, TUBA1C, TUBA3E, TUBB, TUBB2A, TUBB4B, TUBB6, TUBB7P, UBA52, UBQLN4

Set: EPI-2118-1 (AKT1)
